Organism: Arabidopsis thaliana
Source: AGRIS AtRegNet (part 4 of 4)

DAP-seq targets, PMID 27203113, continued:
AT2G26610, AT1G52330, AT2G29220, AT1G23040, emb2731, AT2G19280, AT4G39840, TBL38, AT4G34760, GLOX1, DGL, HVA22B, AT4G24050, RTFL1, AT1G56520, AT4G15140, AT3G49230, SAUR21, BT1, UBP11, CHX6A, AT1G07400, AT3G27473, SOS2, AT1G40091,
AT2G46360, UGT76D1, AT4G08455, PLDALPHA1, AT4G23740, ATMAK3, AT4G27270, AT5G61630, AT4G18660, AT5G55550, cycp3;1, AT5G01250, AT1G20110, AT4G25692, UBC14, AT2G25270, AT5G49680, CNGC4, AT1G05930, NCRK, MEE57, CEP2, PRR5, SLD2, AT2G41750,
AT4G02655, TRX3, SDD1, AT4G15475, AGL89, AT3G12290, AT2G40130, AT5G40490, PHI-1, AT5G53540, AT3G15520, AT1G70270, DPE1, HDA15, AT1G15120, AT3G17340, OPR3, GOS12, ATAF1, AP2, CYP86B1, AT3G25550, AT2G33509, AT1G56620, STE1,
AT1G29195, AT4G34170, AT4G02480, CYP78A6, MES6, AT2G21840, AT5G24070, SR34, AT2G47640, HMGB1, AT5G17233, AT5G64541, AT5G52680, AT3G01310, CYP76C7, WNK10, AT2G36430, AT3G27570, AT2G26940, LHCB4.3, ADS4, AT2G24110, CHX26, DAR6, AT1G21010,
AT5G44375, AT3G09330, AT5G22560, AT3G30812, AT5G09700, LECRKA4.2, AT1G64610, AT4G19970, AtIPCS2, AT5G52495, ZF14, CH1, BG5, AT1G80540, DAC, MUR4, AT2G42060, AT5G60050, CYCP4;1, AT1G18030, RALFL26, ABCB24, AT3G15610, AT5G05480, AT1G03230,
AT5G56369, LSH10, AT4G33040, RH1, FLA17, CSI1, LRB3, AT5G25102, AT1G77093, AT1G72140, AT1G73700, UNE17, AT4G18900, AT4G07334, SQE6, MYB108, AT4G36080, ELF5A-3, AT5G38275, AT5G29024, GID1B, SWEET4, AT3G62620, AT2G34224, AT4G04692,
UGT72E1, BBX28, AT1G75710, AT3G03790, AT4G38080, AT1G56720, NAS1, CHI, LCR57, BTS, ESP3, NUDT7, AT5G27730, AT4G28440, NRPB1, ABF3, PFK4, AT5G54550, AT4G00590, GPAT9, ISA1, AT4G22485, AT3G53580, AT5G53570, PDE318,
AT4G02540, AT3G46850, AT4G16380, AT1G05170, AT5G43870, AT5G41140, AT4G16650, RTE1, DRP3B, SPO11-2, CHX12, RLP32, AT4G16451, AT4G05071, AT5G38130, AT2G25409, AT5G65925, TUA4, AT2G04300, SHL1, AT1G66900, AT1G59722, AAE17, AT5G63380, AT1G14010,
AT1G30190, AT1G43900, MSL9, AT3G50620, AT1G41790, TOR1, AT1G62333, AT2G46060, AT5G03320, FBA2, AT5G66000, AT2G30780, CYP71B8, SCL13, PMDH1, AT2G41670, AT1G48330, AT3G06470, AT2G04220, AT4G02190, UGT85A1, AT5G38550, AT3G58430, AT5G62360, AT3G54550,
NTMC2T4, FH8, IPT5, APTX, AT3G18170, AT3G12710, LCR71, AT5G44520, AT2G14160, MEE62, AT5G44630, AT1G16220, MAM1, AT3G62097, AT5G65207, PHT4;2, AT5G49920, SYN4, AT3G24060, AT2G22600, HMGB4, AT5G65300, EHD2, AtMT4b, AT4G36860,
AT3G51410, PME2, AT1G76140, AT2G20625, AT4G14200, AT4G26680, AT3G50665, CGR3, PYL2, EDL3, WRKY7, PDE327, AT5G60590, YUC8, AT4G37250, AT1G02030, AT5G12940, BMY3, AT3G16780, AT2G42730, AT2G24700, AT4G05635, AT3G29771, AT5G13770, IAA28,
AT4G12065, THH1, AT3G24929, AT3G16010, AT2G25460, NCED2, AT3G06840, AT2G26695, MIR167c, AT3G29032, AT2G27940, AT5G20390, UNE15, AT4G11216, NAC038, CPK28, AT3G09720, AT1G18900, CPK20, PSB29, XLG2, AT2G42140, AT1G29640, MAKR2, AT1G76610,
AT5G66840, PRA1.B5, AT3G62725, AT1G38140, DGAT3, AT3G60470, AT2G47360, HAT3, AT2G03390, AT3G21600, AT1G77290, AT3G50280, AT3G02480, AT4G35785, AT4G20190, ABCG15, AT5G20260, CGA1, HMGA, LOH2, PSRP5, AGP15, AT2G05800, CHX21, AT2G40095,
AT3G61198, AT3G08920, CRL1, AT4G40070, AT2G04066, AT1G03720, AT3G03920, AT3G49300, AT2G45850, MT2A, SYTB, AT4G11310, AT4G15080, SVR1, BGLU18, AT2G47790, PDLP3, VAMP712, AT3G22870, AT5G55896, AT2G41225, UGT85A4, AT5G40750, AT1G12570, AT4G17350,
AT4G03130, AT3G62580, AMT1;2, AT3G50751, AT2G06400, AT2G10265, BGLU6, AT4G10780, AT4G25980, AT4G14060, LBD20, AT3G23740, AT4G05370, UBC36, ZFP1, AT4G33230, AT3G08030, AT4G31110, AT5G19920, ELP, AT3G44950, AT5G27970, AT5G55970, AT4G24070, AT4G32620,
FAB1D, AT5G64640, AT1G12030, AT3G21660, AT1G47860, AT4G17670, AT3G52955, AT5G13090, AT5G03050, KNAT3, AT3G55240, AT2G19220, EMS1, AT2G44300, EXGT-A3, AT5G18220, MOT2, GLP7, HAI2, AT2G05752, MIR160a, AT5G16567, AT2G14840, TPS13, AT4G08098,
AT3G09915, AT2G21440, AT1G16350, AT1G42420, AT2G21830, AT3G01570, AT5G33399, AT1G22767, TRM4, SBE2.1, AT4G33800, AT1G76220, AT5G55290, AT1G22750, AT4G01240, RIP2, emb1579, GATA13, BLI, AT5G28300, ACC1, AT3G19540, AT3G63006, ANNAT3, SPT16,
KICP-02, AT4G15000, AT5G50840, PDC3, AT3G58390, WRKY57, PRA1.G1, AT3G10880, LBD15, UBP12, RGP3, CYP81D7, AT5G45740, AT5G07770, AT2G40815, AT5G49435, EIR1, SCAMP2, AT1G51990, MEF20, AT3G49190, AT1G30475, EXPA21, AT-HSFA5, EDS16,
AT1G60910, RHA1B, ARA12, AT3G24600, AT4G35130, SERAT2;1, AT2G45020, RLP13, AT5G53600, AT5G52890, AT3G47280, AT1G24265, AT1G10530, AT3G26540, SHI, ACS8, POK2, AT4G37620, WIN2, AT4G14490, LATE, AT3G10510, WRKY48, TBL37, P4H2,
AT2G38480, BLH4, AT3G28700, AT1G69580, PUB24, AT2G23171, PP2-A11, CARB, AT1G44941, CLV1, AT3G11385, PEX1, AT5G33330, DAYSLEEPER, AT1G04810, LUG, ENP, AT1G54010, TOC120, PSKR1, AT2G18220, VIM4, AT2G22805, AT4G23440, GlcNAc1pUT2,
AT5G17000, AT3G42803, AT5G39080, PRE1, LEP, RABA4D, ProT3, AT4G19420, CRL2, AT4G35295, AT1G54923, AT2G40460, CYP71A20, AT1G30730, KINESIN-13A, AT1G58420, NdhT, AT4G32290, RAD23C, AT3G55080, AT4G00300, AT4G33400, AT2G12880, UTR1, AT1G28327,
TSPO, AT2G15770, AT2G37240, AT5G61997, AT3G01085, TMN7, AT1G23965, AT4G28085, BAT1, AT2G43600, AT1G10640, IDL4, AT5G38750, AT1G49310, TTN1, NADK2, G6PD5, AT1G50790, MTHFR1, AT1G21680, AT5G42410, GRF9, CIB1, AT5G05600, AT4G25620,
AT4G37850, RRF, AT1G58007, AT3G26460, EIN4, NS2, AT1G43886, AT1G50410, bZIP52, AT2G39805, PRA1.A2, AT3G63480, AT3G45950, BES1, MYB70, CLT1, LIL3:1, AT4G21740, AT5G10130, AT1G68500, JKD, MIR830, SPP, AT2G34310, AT3G42240,
SIZ1, STE14A, ATL5, AT3G57060, AT1G21920, ARR3, AT3G10912, AT1G33820, AT2G07440, BGLU16, FER2, AT4G21865, AT5G51530, AT2G37600, AT5G15670, AT2G41160, ABI5, PIP2;4, EBS3, AT1G17620, AT1G34160, AT1G36980, AT1G09260, AT4G39130, PYL13,
AT3G19970, BIP3, WRKY65, RIP3, CPB, AT1G50140, AT2G46735, LHCB2.3, SWEET8, WAK5, GSTU13, AT1G30020, AT5G45190, AT1G69790, AT4G33440, RABG3d, RAV1, UNE11, AT1G02070, ABCA7, Phox3, AT5G11680, ARF2, GDI, bbx23,
HOG1, AT4G27740, POLD4, AT2G19320, AT5G57750, AT4G14730, TPLATE, UGD3, BXL1, AT3G15518, MIR157c, AT1G16870, AT4G32272, OLEO2, AT4G29548, AT5G66260, FHY1, AT2G23300, AT2G23230, AT1G44770, AT2G06930, BASL, AT3G60040, AT2G42005, VAB3,
AT3G53380, AT3G19390, BHLH32, AT3G43930, ARL1, UGT78D3, AT2G35945, AT2G29210, AT2G35580, AT3G27360, AT2G02835, AT1G61830, CESA9, AT1G51540, AT5G17820, AT3G31375, AT1G30800, TES, ABCB22, AT3G53690, AT5G27889, CBL1, AT1G34095, PUP16, AT4G28080,
AT5G49850, MYB118, LCR58, EDA31, AT5G39473, RLP57, AT1G05710, AT3G16851, AT3G47540, LOL1, AT1G09130, AT2G24360, ORP4A, SD3, AT5G02180, GLC, AT2G24420, EMB2423, U60.1F, AT5G51500, AGP10, AT2G37478, AT5G44418, AT2G36260, AT3G49950,
AT3G03440, AT3G43670, BNQ2, AT5G13917, AT3G47380, HSP93-III, AT4G30320, FRO5, AT2G39170, AT4G15960, UBP13, GA2OX5, GolS4, SSL4, AT3G05260, CHLM, MCA2, ECS1, AT2G34210, AGD1, RLP30, AT5G40645, ERF14, ANNAT1, EXPA5,
AT1G77700, AT4G18250, ABCB23, SP1L5, AT4G14390, ELF7, AT1G19980, AT2G04310, AT1G23750, WNK3, AT4G19720, AT2G14870, AT1G04425, AT1G02020, MYB73, MSRB1, PUM15, CAT2, AT4G11190, AT4G09130, AT2G35170, NST1, CYCA2;3, SYP61, GUN4,
PTAC4, AT5G53140, AT4G16550, MYB16, AT1G24080, PGSIP4, AT5G44660, PUP11, UBC28, AtVEX1, AT1G32385, AT1G06980, PHYE, MAN1, AT5G14210, CSLC04, AT1G69360, AT4G12230, AT3G02880, HDA18, AT2G45290, CCD8, AT2G38610, CYP702A2, PLDGAMMA1,
AT5G66710, ATDOF4.2, AZG1, AT2G46787, CYS1, AT2G37880, ABCC2, AT3G50990, AT1G72890, TET3, SPL14, AT5G58340, AT5G63520, AT2G33000, AT4G08490, SYP23, HB27, ABA1, AT5G06980, AT4G12290, HIPP21, BRG3, AT1G15630, SKS2, AT4G04370,
AT2G47540, NRT2.7, AT2G34238, AT3G48400, bHLH071, VIM1, LON3, AT1G43810, AT5G37383, AT1G27000, CYP86A4, AT1G68872, AT2G47670, MSH3, CYP89A9, AT1G72110, AT4G32870, PSBO2, AT4G14415, AT2G01610, ACT1, AT3G30520, AT5G28250, AT3G45070, MLO6,
CYP710A3, AT2G04100, AT5G25550, AT1G55220, AT2G27240, RBP1, GONST2, AT3G15534, AT1G56300, PRMT10, AT3G27110, AT3G51400, AT2G01870, MAPKKK18, MCA1, MYB72, GAE1, AT2G31050, MIR167d, AT1G72760, UVI4-LIKE, Tic20-I, AT5G66590, BGAL17, FAB1,
PRMT11, AT5G45220, AT1G28540, AT3G06160, AT3G49820, MYBC1, AT1G06360, GER3, AT4G31530, AT2G36895, AT3G11395, AT1G74510, AT1G62520, AT3G27400, AT4G19520, AT5G42655, AT5G13250, HB-7, NPC2, AT1G10220, AT3G15650, AT5G62780, AT4G17440, POLD3, AT5G67000,
AT5G49350, ATGSTF13, AT1G67420, AT1G61795, AT4G32215, SKL2, AT4G26540, AT4G23030, ICK3, CP29, ARF21, ATERDJ3B, AT4G27610, AT3G16300, AT3G60410, BEH3, ATRER1C1, GTE2, AT1G76440, AT5G05910, AT4G11030, RPS5B, AT5G33075, FIB1, TAPX,
AT2G41150, PXMT1, MYB117, AT4G38552, AT4G37553, AT2G33170, KEA4, SDH2-3, BAG2, AT4G19510, AT5G14720, AT5G33303, AT4G30230, AT3G24750, ABA2, AT3G10015, AT5G21020, AT5G66650, AT4G09970, EEL, UBC10, BT2, AT2G22760, AT1G63010, AT2G25770,
RING, AT1G34480, AT3G04830, AT3G61400, AT1G55070, AT1G80120, XTH28, EXL5, AT3G54925, AT3G56500, AT1G29140, GRF5, AT5G37940, AT1G48580, AT4G05632, AT1G60840, CNGC16, FMO GS-OX2, XI-I, AT3G10460, AT4G10420, AT4G20230, AT4G09965, AT4G04260, TOM1,
AT4G18820, AAE13, AT3G50160, PAKRP1, SHH2, AT5G11550, PLP6, KAT1, AT3G30380, AT5G07740, AT5G02730, GSL1, SDR5, AT5G55070, AT3G03626, AT4G38810, AT1G71490, APRR2, BHLH101, CALS5, AT1G27100, AT4G21605, COL3, PLC4, AT1G33610,
AT1G44120, AT1G55380, AT3G12320, COR15B, LSH6, AT1G33290, AT1G07280, AT5G45715, BRC1, CIPK12, TBL32, AT2G37470, AT3G58090, AT3G54802, AT3G47341, LPD1, AT3G57490, PORA, AT1G73580, AT3G49668, SRF3, NFD2, AT4G18540, E12A11, RL6,
AT3G26670, CXIP2, AT4G02100, AP3, CYP79A2, AT3G16680, AT1G33350, ROPGAP3, AT1G47405, AT4G26120, AT5G39520, AT5G46660, AT2G29670, AT3G12020, AT5G39471, AT1G66440, WAVH2, MYB62, WAK3, SADHU3-1, AT1G35430, AT2G14520, AT5G64980, FAH2, BPM5,
IDH2, AT5G11416, AT5G19015, PLAT2, AT5G41420, AT1G17410, AT2G18830, EXPA11, CHX16, AT4G05475, AT5G10950, DGR2, AT5G24170, AT5G45630, AT1G12244, CYP705A23, ROC5, KCS7, OFP18, AT4G32105, AT2G33620, AT1G18410, AT5G45510, AT3G33009, AT5G57700,
MIR405a, ERG28, FAS4, AT1G52790, GFAT, AKR4C10, AT2G40530, AT1G50220, AT5G01960, EXPA17, AT5G19120, AT1G64185, AT1G09520, IQD5, AT1G10410, PBS1, ADC2, AT5G04080, AT5G06580, AT1G53560, AT3G27950, AT3G50850, AT4G35263, PHS1, RbcX2,
AT4G14145, AT1G27290, AT1G03740, AT5G23470, NAMT1, AT3G24390, PDF2.5, PRXR1, AT4G04990, AT4G37880, AT1G11030, hemb2, PERK9, TUB5, AT2G46150, AT3G12340, ACT3, MYB53, ERD1, AT2G44920, AT2G43255, CYP708A2, TBL39, WAKL4, AT5G48385,
AT3G27325, LAC10, AT3G26805, AT1G22651, AT5G53750, NIMIN-2, ARPC1A, AT3G19200, BTI1, FdC1, NOP56, AT4G16260, AT3G03620, IPT1, emb2170, AT3G61820, AT3G22100, CCD7, AT4G35589, AT1G24600, AT3G11415, MYB111, AT2G38304, AT5G52500, AT2G16580,
LCR15, AT1G28070, FLS6, AT4G26400, AT4G16330, AT3G12915, AT5G66120, AT1G03220, AT5G19570, AT1G72810, AT1G26795, AT4G32630, DND1, AT3G52003, LAC8, AT3G08990, AT3G33118, AT2G45920, AT2G28540, AT5G47800, AT4G11270, AT4G01925, AT1G70480, AT2G38000, AT4G19160,
AT5G16375, AT4G32530, AT5G46680, AT3G20898, BRG2, PCK2, AT3G18350, MNS1, PHOT1, AtMT4a, SK 11, AT5G25840, AT3G29639, AT1G20816, KNAT4, AT4G34920, AT2G03500, AT4G25090, AT2G45530, SDG21, AT5G03377, AT1G51440, PLDBETA1, AT2G43340, FUS3,
GCL1, AT4G17718, SCRL15, AT1G54095, SOX, AT5G51030, AT3G52690, AT3G24450, AT1G14580, P5CS1, DBE1, CYP81D4, AT2G33430, AT1G21065, AT5G26700, XTH15, BGLU31, AT3G28155, AT4G29770, AT3G43590, GLP10, AT4G30790, AT1G76994, AT1G51380, scpl5,
EXPA4, AT3G03845, AT3G05550, ABO6, AT1G26750, SPS3F, AT5G24230, AT3G61320, ZWI, RLP43, AT1G19430, XTH5, AT1G52085, AT3G54510, AT4G39240, AT1G02660, AT1G04840, IPK1, AT2G16810, AT1G02990, SPA4, AT1G54860, AT4G32780, TPPH, RAB28,
FUT10, FER4, AT1G33750, AT2G38820, AT2G20635, AT5G13780, AT1G18210, RbcX1, EPS1, AT5G02435, XLG3, GLP5, AT1G45688, IDD5, AT2G39980, DJ1A, TUB2, PMR6, AT5G02940, POP1, AT4G22760, AT5G42825, AT5G20165, ATL63, AT4G28770,
AT3G13403, AT3G30170, AT2G05760, AT2G22807, AT3G53390, AT3G46380, AT5G06540, AT3G06778, AT1G07795, AT5G34500, MYB78, AT1G66090, EML3, AT1G47900, TPX2, SPT1, PGL1, AT1G12460, AT2G48000, AT5G03858, WVD2, TDT, GAMMA-ADAPTIN 1, AT5G59070, AT3G15310,
ftsh4, AT4G31680, AT3G60680, AT1G14160, MUG1, PGPS2, AT1G27620, SCPL9, AT4G02010, AT3G54390, AT5G20860, AGL8, EDA10, ATSPO11-1, SAMDC, MHX, IQD14, AT5G05070, AT2G04740, AT1G23000, AT1G58025, AT4G38200, AT5G44450, AT2G21420, VTI1B,
AT5G07640, AT5G51930, AT5G24355, AT4G01000, AT3G51120, PHO2, AT5G19720, WRI4, AT4G27660, AT3G51330, PORB, AT2G37840, CYP79C1, AT2G18810, TRP1, ACX3, AT1G67300, AT4G35150, BS1, RHS14, MLO2, CID7, AT3G20820, UBP2, CXE20,
AT2G43220, AT3G08780, NPY2, AOX1D, AT4G12990, AT3G42065, AT5G51620, YUC10, SWEET13, AT2G32220, AT4G30900, AT4G34975, AT3G49725, SDT, AT1G28080, RSR4, AT5G18450, AT4G33945, AT1G33780, AT3G13480, AT4G01530, AT4G10150, AT5G40450, HDA9, AT3G48240,
AT4G16540, AT3G46800, AT5G48465, AT5G43420, AT5G14700, ENODL18, AT2G41270, CRT3, AT4G38860, HXK2, PR-1-LIKE, GulLO7, RAD23A, NCED4, AT5G04710, AFP1, AT2G19750, ZW18, KAI2, UMAMIT13, HLS1, AT2G05753, AT3G07568, AT1G07310, AT1G05840,
AT5G62065, CLV3, AT1G62500, AT5G51670, AT4G10550, AT3G25950, AT3G17200, AT1G62190, ABCI20, FAO3, AT1G55710, UXS4, AT3G42700, AT2G46915, AT1G72210, TPR7, MCD1, AT3G42100, RDUF2, AT5G10060, AT5G57820, ABCC3, TRX2, AT1G62760, AT3G26750,
AT4G31115, AT3G55566, AT1G67365, AT2G36695, AT3G52790, AT5G46871, TT1, MES17, AT3G23370, OPT4, AT4G24310, AT4G27657, AT3G18120, AT3G50610, scpl16, AT2G03000, AT2G35750, ABCG21, AT2G04045, AT1G27300, AT1G59725, AT1G56150, JAZ7, AT1G27040, AGP26,
AT1G23670, SWEET12, RBCS2B, AT1G61710, AT4G13840, AT5G17910, SUFE2, AT5G23650, AT5G17725, AT2G46910, AT3G42316, AT1G02391, AT4G29020, AT5G06805, FAR1, NADK3, TSF, ARPC3, AT1G03760, HB21, AT5G40470, VAR1, AT5G61940, AT2G45685, AT3G20640,
AT5G43030, LBD42, AT5G43670, AT1G20210, AT1G20240, bHLH11, AT1G56233, PLL5, AT1G49350, ADT5, AT2G23348, RKP, UBP18, AGB1, GSTU14, AT1G16858, AT4G17560, GSTF12, AT5G16800, DFR, UBC16, KAN3, AT1G13240, NFU3, GSTU15,
AT1G52000, AT1G23240, AT5G59760, AT4G34800, ARR11, MEE31, LTP12, AT3G53403, AT1G07270, AT4G22800, ERF11, AT1G15810, AT5G49800, NSP2, CLE43, AT4G23670, WRKY75, QC, AT5G12220, AT4G33170, AT2G09800, AT2G48080, SR45a, AT2G27410, AT4G04653,
AT1G48360, AT4G22050, AT1G59885, IQD25, AT4G25433, AT2G21300, PR4, AT5G01350, AT5G64110, DGS1, PPI1, PIP2A, AT5G35753, AT5G60940, AT1G68630, AT1G71210, ELF8, AT3G43200, AT4G25235, AT3G06210, AT3G59150, AK-HSDH II, SAUR36, IAA9, AT5G01050,
AT1G72180, CAX6, AT2G25870, AT5G03460, OLEO3, AT4G08867, AT4G23000, AT2G43140, DMR6, AT1G04470, AT5G46105, AT1G76892, AT2G22426, AT5G20610, AGF1, AT1G11090, AT1G75490, AT5G55380, FAD3, AT1G11905, AT4G19500, AT3G22275, TIC110, AT5G59260, AT4G15460,
AT4G29440, PMDH2, BAG7, AT3G60580, AT1G34040, AT3G04300, AT3G18779, AT1G56242, NPGR2, ACOS5, AT1G66710, AT1G20823, AT3G50625, AT2G42750, JRG21, KCR2, PR5, AT2G33890, SSL2, AT1G15240, AT5G10040, TCX2, AT5G38870, AT1G26620, HEC2,
AT5G55855, COPT2, AT3G54760, AT1G70390, EIF3C, AT4G30020, AT2G30530, GAUT6, AT5G54010, AT1G79770, CIB5, AT1G66450, AT3G54804, AT1G70518, AT2G38544, TOC132, AT3G52220, AT2G18140, AT3G55780, BEH1, CK1, AT1G79600, DIP2, AT1G78210, AT3G48515,
NOV, TED7, AT1G62301, AT1G50190, AT5G40410, AT5G54970, AT3G59340, AT3G52510, CCR1, AT4G25707, FU, AT3G59390, AT3G43420, CPK27, AT4G28240, AT4G02900, AT1G62766, AT1G20500, ACT4, AT5G16280, RGXT1, ULP1D, AT5G13940, AT3G25410, KAT5,
AT5G36900, PDX1.2, AT4G17070, AT1G62305, AT5G38930, AT2G18840, AT1G28281, AT4G06658, AT2G36835, AT3G45638, AT2G44850, FAR5, AT5G19150, AT3G32040, AT1G69050, AT1G14890, AT1G05520, AT3G27050, CSLD1, AT4G02487, UBP7, AT4G18950, AT4G01890, AT5G35560, CESA10,
FED A, ZFP6, PAR1, AT5G20740, AT4G38870, AT1G13380, MYB79, AT2G16550, AT5G28180, AT1G68980, AT5G13720, AT1G24735, AT3G52580, AT1G60630, AT2G19660, AT2G44970, HSL2, CYP79B2, AT4G09870, AT5G44500, AT1G02681, ILP1, AT5G55350, AT5G35830, AT4G28088,
LHT2, AT2G30830, SEX1, TAR1, PDIL1-1, AT5G57345, CIPK13, AT2G41480, AT1G68390, AT4G36052, AT1G34904, AT5G02580, IRE, AT2G15580, INV-E, AT5G10570, AT5G19270, AT3G05670, CMT2, DER2.1, EBF1, WRKY17, PHT1;1, AT4G19110, CYP78A7,
AT5G60800, AT4G31310, AT5G07330, AT4G39810, AT5G47455, AT1G70740, AT3G51000, MYB85, AT3G03890, AT4G35240, AT1G62214, AT3G66654, LCR1, AT5G67020, AT2G23870, CRF2, AT2G04860, AT1G12630, AT4G12190, AT3G04715, AT5G06570, AT4G26542, GATA27, CSLG2, AGT3,
ZFP5, ASPG1, LHT7, AT1G64910, AT5G48775, RIK, CYP83A1, SDH5, TBL2, HTA11, AT5G42620, AT2G39610, AT4G36370, AT5G23575, AT5G65550, AT1G01440, TRM11, ADT6, TMAC2, AT4G14460, XTH19, CCP1, 4CL8, AT5G16210, SOL1,
AT2G22030, AT3G06570, AT1G36920, AT3G54500, AT1G78172, DOF4.3, CIPK15, AT1G17940, AT1G78280, AT5G17795, SHD, AT1G07175, AT1G04850, AT5G17262, AT5G06125, MYB10, AT1G05510, AT3G46450, NRT2.4, AT1G09665, AT1G14330, AT1G62510, AT1G71710, AT4G25280, SEH1H,
AT3G07150, AT5G28960, NAS2, AT5G04045, UMAMIT6, AT4G13120, AT3G46770, AT5G40640, AT3G49720, AFP3, AT1G13850, AT5G63640, GR-RBP5, GSTU11, TAF11b, AT2G45120, CYP708A3, AT5G51190, NIP4;2, AT1G01830, AT3G45730, CTF2A, CPK1, AT1G23230, LBD39,
AT4G38760, SPA1, AT1G62150, AT1G51980, AT4G11810, AT3G54830, CLE12, HK1, NTF2A, AT1G80320, DGK2, ELF4-L3, NUDT10, PRF4, AT1G25570, LOG1, AT2G48020, AT2G40008, BUG22, AT4G32560, TPD1, CYCP4;2, AT1G14345, LSH1, AT2G37290,
NF-YC5, AT3G57900, AT5G61330, AT5G49900, AUF2, UGT71C2, AT1G76240, SPIK, MYA1, AT2G26790, AT2G33830, AT5G28235, AT2G11890, AT1G16022, CAT7, AT1G14550, SWN, AT4G26820, AT4G01883, AT2G38680, AT1G26762, AT5G40500, RLK, PTL, AT1G14190,
Phox2, AT5G46260, AT4G34220, SVR7, AT3G17750, AT2G21510, AT5G45720, AT4G26210, AT5G16460, ATSPS4F, AT2G03040, LYK2, AT1G17830, GA2OX8, AT1G48095, PUCHI, AT4G28815, TPPD, AT5G01030, AT5G57770, TMM, AT2G45590, GRP18, AT3G56030, AT5G03220,
APA1, KAT2, AT5G52080, AT5G50220, AT5G55893, LOG7, AT1G78922, DAA1, AT2G30650, AT1G27860, MKK4, LACS1, AT2G47350, AT5G04390, TRFL2, FPF1, AT1G61780, AT5G67410, YLS2, ABS2, ADS2, KT2, FRO3, PGP1, NTMC2T6.1,
PLAT1, FAD2, IAA10, CHX27, QWRF9, QQT2, FBS4, CYCT1;4, AT1G61550, AIF1, AT5G43260, KLCR2, AT2G28390, AT2G43610, AT5G66310, AT5G51560, AT2G05160, AT4G07460, AT2G45990, AT1G55170, AT1G25530, U2B'', AT1G32740, AT4G19220, AT2G40435,
AT3G01360, AT2G34110, AT3G46750, AT3G42220, AT3G01202, GRF3, GSR 1, CAF1b, AT1G28630, PK3, CLE5, BGAL5, SHV2, AT1G49460, UBC31, AT5G12280, AT2G31130, GDPD4, CYP94D1, RCI2B, AT1G36070, PUP5, AT5G21960, NF-YA6, AT2G44578,
AT1G54320, AT1G30430, MAML-4, AT1G55030, PRORP2, AT1G79390, RPC14, RPL9, AT5G10190, AT2G34186, AT5G19090, SGB1, AT5G04060, CSLB03, AT1G58590, scpl35, FLA9, AAE11, AT2G17530, AT5G67455, AT5G19430, AT1G56345, AT5G06380, MOP10, PUB29,
AT3G45620, PA2, AT1G27090, AT3G44830, AT2G30766, AT5G62080, AT3G61720, CPSF100, AT3G56408, FIP2, AT5G12270, AT3G49440, CER2, AT5G03370, AT4G14270, AT5G28730, CYP94B3, AT5G57123, AT1G44940, AT5G24610, BZIP60, SKP2A, AT5G11140, AT5G65900, AT1G78330,
MYB5, HHP3, AT2G28810, PAS1, AT4G07931, AT5G07170, PLIM2c, PUT2, AT1G52750, RRTF1, BZIP25, AT5G63085, AT4G22990, AT2G15830, AT5G63130, AT5G25320, AT1G64450, AT5G12340, AT1G64420, AT1G55890, LARP1b, AT3G19500, AT4G15430, AT3G23620, ATL43,
PAP1, AT3G51670, AT3G29260, AT2G44130, AT5G08505, UVH3, AT2G34810, AT2G40620, PRP40A, AT2G37910, AT1G53625, AT5G03350, AT5G10110, AT5G65130, AT2G26160, AT3G22160, AT5G58900, AT5G52280, AT5G51300, AT5G16060, U6acat, AT1G69100, GAPC1, AT2G13900, TGG3,
AT2G36053, AT3G59300, AT3G48820, CYP89A2, PGSIP8, AT5G64500, AT1G63410, AT5G25340, AT2G35387, AT5G65205, AT5G53590, AT5G24760, GA2OX4, AT4G35380, LTA3, AT1G25240, AT1G75340, AT2G25380, GA3OX1, YSL7, AT4G07580, AT5G28010, AT2G07620, HSI2, AT3G61678,
AT1G32760, CID9, AT5G33406, AT5G53010, AT3G19002, AT2G31520, AT2G46690, AT1G43310, AT1G30550, LEA4-5, HB22, PUR4, HAK5, GATA1, AT5G35918, 4CL1, AT3G59940, CYCD1;1, AT1G19170, AT3G30813, AT2G47550, MAP65-1, AT1G80280, AT2G42050, CBF4,
HAI1, AT4G39750, AT3G60520, AT2G04865, AT3G15357, AT5G15240, ABA3, THA1, AT4G03505, CYP71B7, AT2G13705, SEC6, AT4G18815, ACT12, AT5G53910, PRN, AT5G54300, MYB76, AT1G27880, AT3G28310, AT4G34180, LOG6, AT4G07330, CYP82G1, AT1G27595,
AT1G76065, AT4G32080, AT3G13510, MYB109, MIR838, PAB1, AT5G39790, AT1G78990, AT3G09850, AT4G36000, AT5G41400, AT2G24625, NHL25, AT1G80450, RPL23AA, AT2G27505, AT3G24518, AT5G54145, AT3G49480, PIPK10, AT3G20380, CNX3, NDF5, AT1G64540, AT1G47380,
SEC22, AT3G63095, HB32, NTT1, AT1G80220, MUG4, AT1G75230, ABCG17, AT1G21050, CYP722A1, CRF6, APPR6, SDN2, HB26, HYP1, WAKL3, IAA16, TBL42, AT2G05786, SLK2, ESE3, ALB1, AT1G20250, AT3G27590, AT4G23470,
AT3G18180, AT5G15500, AT2G05490, UMAMIT35, HA2, CYSC1, AXS2, AT2G29660, AT2G05030, AT5G38520, AP4.3A, AT1G09370, ACLB-1, INT1, IAA2, AT2G15012, AT5G59480, AT2G14690, AT1G51560, VPS41, AtCaN2, CRF11, AT4G33180, ARGAH2, ESE1,
LHCA2, EXO70H4, AT1G18090, AT5G46417, PUM11, EMB2729, CLUB, SS2, ST4B, AT1G68470, TPS8, GA3OX3, PUT5, MPK6, AT5G43150, AT4G31190, AT5G54460, AT5G11970, AT1G66630, LOG3, IAGLU, AT3G18510, AT5G53030, AT1G55430, MYB100,
AT4G17720, AGL104, WNK2, MAN7, FXG1, AT4G00810, AT4G03100, AT3G50340, BRI1, AT5G05880, AT1G78170, AT4G38730, AT1G13670, BSK3, RUP2, MCT2, AT5G03140, AT5G38030, AT1G02350, AT4G19925, AT1G49938, AT2G19920, HB28, AT3G29634, AT2G46170,
DL1, AT5G02760, AT1G20170, AT5G50970, AT3G16850, FATB, RD20, AT1G44707, AT2G13920, AT3G44970, AT3G57990, AT5G19300, AT1G03030, AT3G27500, AT2G27650, AT1G15030, UEV1D-4, FAB1A, AT2G14980, REV, AT3G26820, WRKY12, ARF17, AIR9, AT1G69450,
AT3G44420, TCP17, AT1G65830, AT3G32896, AT3G46210, AT3G52740, AT1G71070, AT2G44370, SEF, AGL81, ABCG22, AT1G65850, AT5G53380, AT2G07042, AT5G32610, BGAL16, AT5G28280, AT1G77830, AT3G44235, AT1G37050, LTL1, AT5G54148, AT3G61690, ASY1, VTC4,
AT1G62370, TPPI, AT1G11145, VIM5, NPC6, AT1G56220, AT1G56190, AT2G41380, CYP78A10, TRE1, MIR823, EXPA19, FRO2, AT2G45820, EMB1144, DFC, AT5G49130, ACA11, TSD2, AT4G33840, AT2G34020, AT1G01710, BR6OX2, HSP18.2, SCPL43,
BBX15, AT5G42280, AT4G02040, ENODL2, AT1G14970, XND1, AT3G13340, NRPE3B, EMB1687, AT3G58060, AT1G15480, AT2G04870, AT3G50130, AT1G72510, AT1G08440, RAS1, AT1G63560, AT3G58820, MUR3, AT2G07170, AT1G15800, AT4G14403, AT2G14535, AT5G02530, AT1G77610,
ERF-1, EDD1, CRY1, CHX17, bHLH093, AT1G02320, OFP16, AT2G16890, AT1G77420, AT1G64820, EMB2758, KDTA, AT1G67750, AT2G01023, AT4G30970, AT1G80133, AT2G30150, AT1G74448, AT1G60640, AT1G68270, AT2G02830, CDKC;1, UGT76E1, PYE, BZIP34,
AT3G21352, SESA5, IDD11, AT5G04880, AT4G18230, PFT1, AT1G80400, AT5G23180, CCR4, AT4G39590, MBD8, SPHK1, AT2G17490, AT3G19950, AT5G50830, AT5G38910, AT2G32150, WRKY38, DAR2, LOL2, AT1G30016, AT1G05310, AT4G29420, AT1G24310, AT5G02000,
AT1G18740, AT5G26990, MUG7, AT4G38932, SAP18, HIPP27, AMT1;5, EMB2754, AT1G75640, AT1G11125, GAE4, AT1G48860, AT3G26440, AT3G17260, AT1G74840, AT3G52050, AT4G20810, AT2G30020, PLA-I{beta]2, BEE3, LYK5, WDR5a, AT4G17690, AT5G54400, AT1G70590,
AT3G06962, AT1G31370, AT3G62870, PIN1, SDF2, PRF5, AT5G15080, FPS2, KNAT7, AT3G05937, AT2G45910, AT3G12970, AT1G23940, GPAT8, AT1G33760, PAPS3, AT2G10860, MIR399b, AT2G28920, EMB3142, AT4G13611, AT3G31023, PQL3, NAR1, AT5G56380,
LBD4, PSBTN, VAG2, AT2G20670, AT1G47610, AT5G51490, AT1G24330, AT1G21400, AT5G23850, AT1G67130, AT5G17540, NRP2, AT5G60720, AT1G07470, AT2G43240, LINC4, CYP79A3P, SK32, SHR, AT5G60670, MIR419, GolS3, CO, AT3G44610, ZFP8,
AARE, AT1G34280, CHR4, AT3G24130, AT5G55330, AT1G72740, AT2G36885, PHT2;1, TIM, AT1G17330, AT3G55870, SYP43, MAP70-2, FDM4, AT2G29970, AT1G18940, XLG1, AT2G13690, BEH4, AT3G30405, CDC48B, bZIP75, AT5G37790, TBL15, AT1G48960,
BSK11, CRF3, ABCG29, AT5G57370, FH4, AGP16

Transcription factor: BIM2 (AT1G69010)
